# Prolonged bleeding after surgery

Organism: Homo sapiens
Source: Human Phenotype Ontology gene annotations

Bleeding that persists longer than the normal time following a surgical procedure.

Genes with this phenotype in their diseases (23):
- VWF (von Willebrand factor): von Willebrand disease 1 (OMIM:193400, 4/12); von Willebrand disease 3 (OMIM:277480)
- GP9 (glycoprotein IX platelet): Bernard-Soulier syndrome (ORPHA:274, occasional); Bernard-Soulier syndrome (OMIM:231200)
- SERPINE1 (serpin family E member 1): Congenital plasminogen activator inhibitor type 1 deficiency (ORPHA:465, very frequent)
- GP1BB (glycoprotein Ib platelet subunit beta): Bernard-Soulier syndrome (ORPHA:274, occasional); Autosomal dominant macrothrombocytopenia (ORPHA:140957, occasional); Bernard-Soulier syndrome (OMIM:231200)
- F5 (coagulation factor V): Congenital factor V deficiency (ORPHA:326, occasional)
- ITGA2B (integrin subunit alpha 2b): Autosomal dominant macrothrombocytopenia (ORPHA:140957, occasional); Glanzmann thrombasthenia (ORPHA:849, frequent)
- F13A1 (coagulation factor XIII A chain): Congenital factor XIII deficiency (ORPHA:331, occasional)
- F7 (coagulation factor VII): Congenital factor VII deficiency (ORPHA:327, frequent)
- ITGB3 (integrin subunit beta 3): Glanzmann thrombasthenia 2 (OMIM:619267); Autosomal dominant macrothrombocytopenia (ORPHA:140957, occasional); Glanzmann thrombasthenia (ORPHA:849, frequent)
- P2RY12 (purinergic receptor P2Y12): platelet-type bleeding disorder 8 (OMIM:609821)
- LMAN1 (lectin, mannose binding 1): Combined deficiency of factor V and factor VIII (ORPHA:35909, occasional)
- GFI1B (growth factor independent 1B transcriptional repressor): Autosomal dominant macrothrombocytopenia (ORPHA:140957, occasional)
- TRPM7 (transient receptor potential cation channel subfamily M member 7): Autosomal dominant macrothrombocytopenia (ORPHA:140957, occasional)
- F13B (coagulation factor XIII B chain): Congenital factor XIII deficiency (ORPHA:331, occasional); factor XIII, b subunit, deficiency of (OMIM:613235, 1/2)
- MCFD2 (multiple coagulation factor deficiency 2, ER cargo receptor complex subunit): Combined deficiency of factor V and factor VIII (ORPHA:35909, occasional)
- GP1BA (glycoprotein Ib platelet subunit alpha): Bernard-Soulier syndrome (ORPHA:274, occasional); Autosomal dominant macrothrombocytopenia (ORPHA:140957, occasional); Bernard-Soulier syndrome (OMIM:231200)
- TUBA8 (tubulin alpha 8): Autosomal dominant macrothrombocytopenia (ORPHA:140957, occasional)
- TPM4 (tropomyosin 4): Autosomal dominant macrothrombocytopenia (ORPHA:140957, occasional); bleeding disorder, platelet-type, 25 (OMIM:620486, 1/5)
- F10 (coagulation factor X): congenital factor X deficiency (OMIM:227600, 1/1); Congenital factor X deficiency (ORPHA:328, very frequent)
- TUBB1 (tubulin beta 1 class VI): Autosomal dominant macrothrombocytopenia (ORPHA:140957, occasional)
- F8 (coagulation factor VIII): Bleeding disorder in hemophilia A carriers (ORPHA:177926, frequent); Moderate hemophilia A (ORPHA:169805, occasional); Severe hemophilia A (ORPHA:169802, frequent)
- ANO6 (anoctamin 6): Scott syndrome (ORPHA:806, very frequent)
- ACTN1 (actinin alpha 1): Autosomal dominant macrothrombocytopenia (ORPHA:140957, occasional)

Identifier: HP:0004846
Synonyms: Excessive bleeding during surgery; Protracted bleeding after surgery
Parent terms: is a Prolonged bleeding following procedure
